Organism: Homo sapiens
Source: Enrichr library DisGeNET
Set type: genes associated with a disease
Resource: https://www.disgenet.org

Genes (17):
- CD38 (CD38 molecule)
- CDC42 (cell division cycle 42)
- EDA (ectodysplasin A)
- EDAR (ectodysplasin A receptor)
- EDARADD (EDAR associated via death domain)
- EGF (epidermal growth factor)
- FN1 (fibronectin 1)
- GJB6 (gap junction protein beta 6)
- KRT19 (keratin 19)
- MAP3K7 (mitogen-activated protein kinase kinase kinase 7)
- NFKB1 (nuclear factor kappa B subunit 1)
- NR2C2 (nuclear receptor subfamily 2 group C member 2)
- RAC1 (Rac family small GTPase 1)
- SLC17A5 (solute carrier family 17 member 5)
- TNF (tumor necrosis factor)
- TRAF6 (TNF receptor associated factor 6)
- WNT10A (Wnt family member 10A)

Set: ECTODERMAL DYSPLASIA 10B, HYPOHIDROTIC/HAIR/TOOTH TYPE, AUTOSOMAL RECESSIVE
